Organism: Homo sapiens
Source: DGIdb

Targets (4):
- EHMT2 (euchromatic histone lysine methyltransferase 2): DTC
- KCNH2 (potassium voltage-gated channel subfamily H member 2): DTC
- OPRK1 (opioid receptor kappa 1): agonist; GuideToPharmacology
- OPRM1 (opioid receptor mu 1): inhibitor; GuideToPharmacology

Compound: NALOXONE BENZOYLHYDRAZONE
